protein polyubiquitination
Candida dubliniensis CD36, Gene Ontology annotations

Addition of multiple ubiquitin groups to a protein, forming a ubiquitin chain.

Identifier: GO:0000209
Synonyms: protein polyubiquitinylation; protein polyubiquitylation
Parent terms: is a protein ubiquitination
Aspect: biological process
Evidence codes: IEA electronic annotation

Genes annotated directly (2):
- CD36_84360 (putative E3 ubiquitin-protein ligase): acts upstream of or within, IEA
- CD36_85970 (uncharacterized protein): acts upstream of or within, IEA
